# specification of posterior mesonephric tubule identity

Organism: Mus musculus
Source: Gene Ontology annotations
Aspect: biological process
Evidence codes: IMP mutant phenotype

The process in which the tubules of the posterior mesonephros acquire their identity.

Genes annotated directly (1):
- Osr1 (odd-skipped related transcription factor 1): involved in, IMP PMID:16790474

Identifier: GO:0072169
Parent terms: is a specification of mesonephric tubule identity; part of posterior mesonephric tubule development
